Zfp207 (zinc finger protein 207)
Mus musculus, DoRothEA, low-confidence levels D and E

Confidence scale: A (highest, curated) to E (lowest, predicted from motifs or co-expression)

Confidence D, positive mode of regulation (461):
Pcgf1, Cbx7, Csnk1g2, Rmi2, Blk, Ing5, Sema4c, Idh1, Rabac1, Akna, Rab27a, Il12rb1, Pigx, Kdm2a, Csk, Zfp36l1, Nsmce1, Slc3a2, Pstpip1, Dpf3, Hras, Ptp4a1, Dpysl2, Nr3c1, Sphk1,
Eno3, Pou2af1, Entrep3, Meltf, Mcmbp, Eml2, Arhgef2, Ccdc12, Cyth1, Snx22, St3gal5, Asb2, Pla1a, Mvb12a, Creb5, Aldoa, Ap3d1, Nfkbiz, Ncoa7, Dnase1l3, Ubc, Dlgap4, Kdm2b, Fndc11, Pnpla8,
Ahcyl2, Fam228b, Bhlhe40, Sh3bp1, Csnk1d, Parvb, Ptk2b, Fam107b, Trib1, Rab30, Prr14, Rin3, Ppp1r9b, Jade2, Mknk2, Ntmt1, Rnf4, Mef2d, Pde4a, Egr2, Xpo6, Rnpepl1, Wars1, Parvg, Adam8,
Ywhaz, Acot7, Txnrd1, Cmtm7, Slc38a1, Wdfy1, Lyn, Lpcat1, Edem1, Nucb2, Prlr, Plxnc1, Iqsec1, Cdkn1b, Sgms1, Acbd5, Ap2a2, Rnf38, Pfkfb3, Naa60, Tspoap1, Parp10, Dusp4, Bmf, Rhov,
Cd55b, Ppp6r1, Tbcd, Ackr3, Lpin1, Rad51b, Arap1, St6galnac6, Tcf25, Tspan14, Egr3, Ampd3, Rac2, D5Ertd579e, Stk10, Zfp263, Septin2, Hic1, Dnmt3a, Aldoart2, Trpv2, Zfp787, Ptpa, Chd2, Anxa6,
Limd1, Lrrc14, Plxnb2, Bcl2, Lat2, Slc43a2, Fgr, Grk6, Numa1, Fgf11, Srebf1, Gnai2, Iqgap2, Arhgdia, Ier5, Dazap1, Ust, Rhobtb3, Ctbp1, Tbxas1, Nin, Nfatc4, Spry2, Laptm5, Ltbp4,
Tnfaip8, Nr4a1, Slc15a3, Nfe2l2, Rtn4, Gstp2, Zc3h12d, Ptch1, Myo1c, Angptl6, Gab2, Vasp, Ece1, Traf1, Arhgap4, Hnrnpf, Lonrf1, Slc1a5, Sipa1, Mob3a, Samd4, Tbc1d1, Dusp5, Arhgap26, Ralgds,
Stk17b, Prkce, Cd48, Nadk, Nop58, Tgif1, Cbx5, Sod2, Arsg, Cers4, Herc3, Lyst, Mcrip2, Myh9, Ncor2, Trp53i13, Gstp1, Ube2z, Elavl1, Gpr137, Plcg1, Tacc1, Il4i1, Auts2, Clk4,
Thumpd3, Sec14l1, Arfrp1, Pik3r2, Eps8, Psmb9, Zbtb35, Baz2a, Stk24, Hnrnpa2b1, Ccr7, Rgs3, Nr1d1, Clic1, Ddr1, Spry1, Mecr, Cdk5rap3, Diaph1, Fam174b, Capzb, Ehbp1l1, Alox5ap, Egr1, Camkk2,
Gtf2i, Wdr82, Rps6ka1, Aldoart1, Cdca5, Larp1, Cars2, Ssbp4, Ksr1, Nek6, Smg6, Hnrnpl, Serpinb8, Plekho1, St3gal1, Xylt1, Rftn1, Dnajb1, Ttc7, Cic, Ubtf, Tnip1, Ccnl2, Dcakd, Lcorl,
Fads1, Ccnd2, Cbfa2t3, Nlrc5, Clasp2, Rheb, Ptpn18, Nfatc1, Tuba4a, Hnrnpul1, Hivep1, Mib2, Mterf4, Mad1l1, Mical3, Fcho1, Slc9a1, Tfeb, Dusp22, Vopp1, Phf19, Cd55, Kazald1, Nfkb2, Ing1,
Snx11, Akap13, Gfi1, Celf1, Zfy2, Il21r, Dgkh, Chd9, Zfy1, Prmt1, Azin1, Ptpn6, Anp32b, Gatad2a, Mreg, Cd82, Pax5, Gadd45b, Tmbim1, H3f3b, Pam, Cytip, Slc25a46, Rara, Sfmbt2,
Sp100, Dnajb12, Clk3, Nfkbia, Wdr81, Atxn2l, Themis2, Khnyn, Prpf31, Sub1, Cd74, Abr, Pkm, Septin9, Mcfd2, Ciita, Cflar, Psd2, Ehd1, Tmbim6, Ccdc88c, Ube2f, Sidt2, Pld1, Mnt,
Smad3, Zzef1, Arid1a, Coro7, Per1, Prkch, Slc9a5, Trabd, Rnh1, Rpl3, Wnt10a, Ehd4, Actb, Ppp1r18, Plcg2, Pik3cd, Map3k6, Cdk18, Arpc5l, Rbm17, Nsmf, Canx, Rnf166, Ubac2, Yy1,
Rnf31, Rhbdf2, Slc15a4, Fndc3b, Irf4, Gse1, Klf13, Cdk17, St3gal6, Lhfpl2, Nfkbie, Prex1, Madd, Tpd52, Sema4b, Adap1, Src, Zmiz1, Zfp90, Dennd3, Irf5, Irf8, Cirbp, Gpr107, Fam193a,
Piezo2, Tk2, Irf7, Igf2bp3, Sh3tc1, Rhof, Rapgef1, Atf7ip, Jade1, Wdr74, Kdm6b, Tpm4, Limd2, Jmjd1c, Dgka, Fnbp1, Tnfrsf13c, Rpl18, Ahnak, Ercc1, Tmco1, Gdi2, Sipa1l3, Kcnn2, St6gal1,
Sertad2, Traf3ip3, Tcf7, Lasp1, Hnrnpd, Brd2, Susd3, Runx3, Plec, Agpat5, Stard13, Mgll, Dock2, Rasgrp1, Arhgap22, Trappc9, Tlr1, Nucleolin, Stpg1, Pik3r5, Ncf4, Herpud1, Siral2, Slc16a3, Zc3h12a,
Xxylt1, Sh2b3, Zfat, St6galnac4, Smad7, Adcy7, Sema4d, Pkmyt1, Nop14, Dennd2d, Vegfa, Srsf7, Pcbp1, Snx8, Rbbp7, Rhoh, Vgll4, Anp32a, Lzts2, Pmaip1, Ppcdc, Garnl3, Dlg4, Nr4a2, Mfng,
Klf6, Rassf5, Hook2, Txnl4a, Prdm2, Ubald2, Gnas, Tmc6, Ppp3cc, Cxxc5, Inpp5d
